DGIdb Drug Targets 2026
Organism: Homo sapiens
Source: Harmonizome
Sets of proteins targeted by drugs by data aggregation

GW493838: ADORA1
NOVOBIOCIN: HSP90AB1, ABCC1, MYC, HSP90AA1, TOP2A
GNF-6231: PORCN
SODIUM NITRITE: CYB5R3, G6PD, ALDH1A1
CNGRC PEPTIDE-TNF ALPHA CONJUGATE: ANPEP
PERINDOPRIL ARGININE: ACE
GSK-2586881: AGT
Z-WEHD-FMK: CASP5
LEAD DIACETATE TRIHYDRATE: TDP1, ALDH1A1, NFE2L2
CAULIBUGULONE C: BLM, TP53, CYP3A4
TREBANANIB: ANGPT1, ANGPT2, GLUL, TNFRSF4, MC4R, CHRNA7
VTX-11E: MAP2K1, BRAF, AURKA, CDK2, MAPK1
METHIOTHEPIN MESYLATE: RAD52, MPHOSPH8, ATXN2, KCNH2, IDH1, KDM4A
CHEMBL:CHEMBL274921: APBA1, CACNA1B, PLK1, MAPT
GLAUCINE METHIODIDE: APOBEC3A, APOBEC3G, POLB, EHMT2
I-BRD9: BRD9
EGIS-11150: HTR7, ADRA2C, HTR2A, DRD2
YM-254890: NRAS, BRAF
LY303336: AGTR1
BRANEBRUTINIB: BTK
VONOPRAZAN: CYP2C19, CYP2D6
CRENEZUMAB: APP
DEFLAZACORT: NR3C1, AR
[125I]PACAP-27: ADCYAP1R1, VIPR2, VIPR1
AVP-21D9: PRDX1
PF-00477736: CDKN2A, CHEK1, BRAF, TP53
DAREXABAN: F10
BLZ-945: CSF3R, CSF1R
CHIR-265: RAF1, BRAF, KDR, YES1
DEMECARIUM BROMIDE: BCHE, ACHE
